# spinal muscle

Organism: Homo sapiens
Source: Harmonizome dataset TISSUES Text-mining Tissue Protein Expression Evidence Scores
Set type: tissue
Association: protein-tissue associations from automated text-mining of biomedical literature
Measurement: association by text-mining

The medial division of the erector spinae. (BRENDA Tissue and Enzyme Source Ontology, BTO_0002621)

Genes (23):
- SMN1 (survival of motor neuron 1, telomeric)
- SMN2 (survival of motor neuron 2, centromeric)
- IGHMBP2 (immunoglobulin mu DNA binding protein 2)
- TBPL1 (TATA-box binding protein like 1)
- ELAVL1 (ELAV like RNA binding protein 1)
- DMPK (DM1 protein kinase)
- IDS (iduronate 2-sulfatase)
- EGR2 (early growth response 2)
- CFL1 (cofilin 1)
- MFN2 (mitofusin 2)
- RIPK4 (receptor interacting serine/threonine kinase 4)
- DYSF (dysferlin)
- MPZ (myelin protein zero)
- LAX1 (lymphocyte transmembrane adaptor 1)
- TYRO3 (TYRO3 protein tyrosine kinase)
- LMNA (lamin A/C)
- MMP7 (matrix metallopeptidase 7)
- ACHE (acetylcholinesterase (Yt blood group))
- CDH2 (cadherin 2)
- MMP9 (matrix metallopeptidase 9)
- MAPK14 (mitogen-activated protein kinase 14)
- CHRNA4 (cholinergic receptor nicotinic alpha 4 subunit)
- VDR (vitamin D receptor)
